negative regulation of mitochondrial depolarization
Sus scrofa, Gene Ontology annotations

Any process that stops, prevents, or reduces the frequency, rate or extent of the change in the membrane potential of the mitochondria from negative to positive.

Identifier: GO:0051902
Synonyms: down regulation of mitochondrial depolarization; down-regulation of mitochondrial depolarization; downregulation of mitochondrial depolarization
Parent terms: is a regulation of mitochondrial depolarization; is a negative regulation of membrane depolarization
Regulates: negatively regulates mitochondrial depolarization
Aspect: biological process
Evidence codes: IEA electronic annotation; ISS sequence or structural similarity

Genes annotated directly (4):
- IFI6 (interferon alpha inducible protein 6): involved in, IEA
- ALB (albumin): involved in, ISS
- BOK (BCL2 family apoptosis regulator BOK): involved in, IEA
- SRC (SRC proto-oncogene, non-receptor tyrosine kinase): involved in, IEA
